Gene set: vein disease
Species: Homo sapiens
Database: Harmonizome dataset GWASdb SNP-Disease Associations
Description: A vascular disease that is located_in a vein. (Human Disease Ontology, DOID_866)
Link: http://jjwanglab.org/gwasdb/gwasdb2/gwasdb2/go_trait/DOID:866
Set type: disease
Association: gene-disease associations by manual GWAS curation
Measurement: genetic association by data aggregation from genome-wide association and other genetic association studies

Genes (66):
F7, ABO, F10, SURF4, F5, HNF4A, PROCR, GCKR, BLZF1, NME7, VWF, CACFD1, ADAMTS13, F11, FGG, FGA, SURF2, C4BPB, AK4, ZC3H3, YEATS4, EFEMP1, FAM228A, ARHGEF28, PLXNA4,
CHRM3, DLC1, APOA5, PAPPA2, PCMTD1, SMIM23, DNAI3, FGF14, FBXO15, MGLL, NAALADL2, RSAD2, CYP4V2, ZPR1, DNAJC6, PRKCQ, KLKB1, BUD13, LOC339166, MYH7B, EPB41L4A, F2, ASIC2, PCDH9, SUSD1,
OTUD7A, STAB2, GRIN2B, SELP, NOTCH4, ANKRD6, CDH2, CCDC181, VAV2, ELMO1, FRMD6, TSPAN15, ANO5, ESR1, DBH, NRG1
